# Early onset periodontitis

Organism: Homo sapiens
Source: DisGeNET, all sources
Class: Disease or Syndrome

Score below 0.1, mostly text-mined (21):
IL1A CTSC HLA-DRB1 IL1B IL10 ITGAM ITGB2 TNF VDR FCGR3A FCGR3B GC HLA-DQA1 HLA-DQB1 IFNG IL1RN IL2 IL4 ITGAL SFXN1 RBM45

UMLS: C0399447
